GO0030511 positive regulation of transforming growth factor beta receptor signaling pathway
Mus musculus, miEAA, miRWalk GO mature

microRNAs (16):
mmu-let-7b-5p, mmu-miR-122-5p, mmu-miR-124-3p, mmu-miR-149-5p, mmu-miR-15a-5p, mmu-miR-17-5p, mmu-miR-181a-5p, mmu-miR-18a-5p, mmu-miR-19b-3p, mmu-miR-23b-3p, mmu-miR-24-3p, mmu-miR-27b-3p, mmu-miR-301b-3p, mmu-miR-324-3p, mmu-miR-340-5p, mmu-miR-9-5p
